# Bronchial Hyperreactivity

Organism: Rattus norvegicus
Source: Rat Genome Database disease ontology annotations
Evidence codes: IDA direct assay; IEP expression pattern; IMP mutant phenotype; ISO sequence orthology

Tendency of the smooth muscle of the tracheobronchial tree to contract more intensely in response to a given stimulus than it does in the response seen in normal individuals. This condition is present in virtually all symptomatic patients with asthma. The most prominent manifestation of this smooth muscle contraction is a decrease in airway caliber that can be readily measured in the pulmonary function laboratory.

Genes annotated directly (50):
- Dpp10 (dipeptidyl peptidase like 10): ISO PMID:19951440
- Cxcl1 (C-X-C motif chemokine ligand 1): ISO from CTD PMID:12388339
- Mmp9 (matrix metallopeptidase 9): ISO PMID:19940022
- Mif (macrophage migration inhibitory factor): ISO PMID:17373669
- Il13 (interleukin 13): ISO from CTD PMID:12654629; ISO PMID:12669034; ISO PMID:15236177 | susceptibility, ISO PMID:11588017
- Tac1 (tachykinin, precursor 1): ISO from CTD PMID:16777450
- Sftpd (surfactant protein D): IDA PMID:12882759; ISO PMID:14748931
- Ccl12 (C-C motif chemokine ligand 12): ISO from CTD PMID:12388339
- Trpa1 (transient receptor potential cation channel, subfamily A, member 1): ISO from CTD PMID:19458046
- Il15 (interleukin 15): ISO PMID:18394133
- Il1rn (interleukin 1 receptor antagonist): ISO from CTD PMID:14754758; ISO PMID:14754758
- Ngf (nerve growth factor): ISO from CTD PMID:22871964
- Tlr4 (toll-like receptor 4): ISO PMID:20007931
- Cd14 (CD14 molecule): ISO PMID:17196641
- Il21r (interleukin 21 receptor): ISO PMID:17920666
- Tacr1 (tachykinin receptor 1): IMP PMID:18063836; ISO PMID:15272104
- Vip (vasoactive intestinal peptide): ISO from CTD PMID:15127121
- Calca (calcitonin-related polypeptide alpha): ISO from CTD PMID:15127121
- Tnf (tumor necrosis factor): ISO PMID:17196641
- Serpina1 (serpin family A member 1): ISO PMID:28947017
- Nos2 (nitric oxide synthase 2): IEP PMID:11076311; IEP PMID:20430162; IMP PMID:17607157
- Nos3 (nitric oxide synthase 3): ISO PMID:16714207
- Adam33 (ADAM metallopeptidase domain 33): ISO from GAD PMID:15118671; ISO from CTD PMID:17061022
- Esr1 (estrogen receptor 1): ISO PMID:16522460
- Il4r (interleukin 4 receptor): ISO PMID:16890766
- Il1rl1 (interleukin 1 receptor-like 1): ISO from CTD PMID:32777237
- Il1b (interleukin 1 beta): ISO PMID:14754758
- Il17a (interleukin 17A): ISO PMID:12814161; ISO PMID:20413629
- Cysltr1 (cysteinyl leukotriene receptor 1): ISO PMID:16238585
- Selp (selectin P): ISO PMID:12929084
- Gata3 (GATA binding protein 3): IEP PMID:20118299
- Sftpc (surfactant protein C): ISO PMID:14748931
- Ctla4 (cytotoxic T-lymphocyte-associated protein 4): ISO PMID:12114354
- Il18 (interleukin 18): ISO PMID:11766995
- Ccr2 (C-C motif chemokine receptor 2): ISO PMID:10438957
- Sftpb (surfactant protein B): ISO PMID:14748931
- Il5 (interleukin 5): ISO PMID:9712797 | treatment, ISO PMID:10471622
- Ifng (interferon gamma): IEP PMID:8690457
- Il18rap (interleukin 18 receptor accessory protein): ISO PMID:18774397
- Ccl7 (C-C motif chemokine ligand 7): ISO PMID:18490489
- Ms4a2 (membrane spanning 4-domains A2): susceptibility, ISO PMID:17430357
- Icam1 (intercellular adhesion molecule 1): ISO from CTD PMID:17014439
- Ccl11 (C-C motif chemokine ligand 11): ISO PMID:15236177
- Il10 (interleukin 10): ISO PMID:20406594
- Itgb3 (integrin subunit beta 3): ISO PMID:15817799
- Cxcl3 (C-X-C motif chemokine ligand 3): ISO from CTD PMID:12388339
- Scgb1a1 (secretoglobin family 1A member 1): ISO PMID:11597923
- Ptgs1 (prostaglandin-endoperoxide synthase 1): ISO from CTD PMID:17508966
- Sftpa1 (surfactant protein A1): ISO PMID:14748931
- Ccl2 (C-C motif chemokine ligand 2): ISO from CTD PMID:12388339

Shown not to apply (1):
- Hnmt (histamine N-methyltransferase): no association, ISO PMID:15693910

Identifier: DOID:9000772
Synonyms: Bronchial Hyperreactivities
Parent terms: is a bronchial disease
